Organism: Rattus norvegicus
Source: Rat Genome Database disease ontology annotations
Evidence codes: IDA direct assay; IEP expression pattern; IMP mutant phenotype; ISO sequence orthology

Genes annotated directly (43):
- Hhip (Hedgehog-interacting protein): IEP PMID:19515211
- Ephb2 (Eph receptor B2): IEP PMID:32149862
- Nog (noggin): treatment, ISO PMID:17258709
- Chl1 (cell adhesion molecule L1-like): IEP PMID:21452236; IMP PMID:21452236
- Il1b (interleukin 1 beta): IDA PMID:23121415
- Capn2 (calpain 2): IEP PMID:25150005
- Il18 (interleukin 18): IEP PMID:23000553
- Cblb (Cbl proto-oncogene B): IEP PMID:30021515
- Shh (sonic hedgehog signaling molecule): IEP PMID:22994531
- Ngf (nerve growth factor): IEP PMID:11425916 | treatment, IMP PMID:27392124; ISO PMID:22669154
- Serpinf1 (serpin family F member 1): IEP PMID:22300381
- Cbl (Cbl proto-oncogene): IEP PMID:30021515
- L1cam (L1 cell adhesion molecule): IDA PMID:17640175; ISO PMID:21376041
- Apoe (apolipoprotein E): IEP PMID:2419900; ISO PMID:20406857
- Mmp7 (matrix metallopeptidase 7): IEP PMID:17027671
- Erbb2 (erb-b2 receptor tyrosine kinase 2): ameliorates, IMP PMID:23437108
- Runx2 (RUNX family transcription factor 2): IEP PMID:34902518
- Reg3b (regenerating family member 3 beta): IEP PMID:15896308
- Procr (protein C receptor): IEP PMID:27771530
- Trpa1 (transient receptor potential cation channel, subfamily A, member 1): IEP PMID:18514429
- Tnf (tumor necrosis factor): IEP PMID:19543754; IEP PMID:24845379
- Il6 (interleukin 6): IEP PMID:21492407
- Kcnb1 (potassium voltage-gated channel subfamily B member 1): IEP PMID:24355600
- Apoa4 (apolipoprotein A4): IEP PMID:2120218
- Ank3 (ankyrin 3): IEP PMID:10915577
- Ccl2 (C-C motif chemokine ligand 2): IEP PMID:22466130
- Il6r (interleukin 6 receptor): IEP PMID:21492407
- P2rx4 (purinergic receptor P2X 4): sexual dimorphism, IEP PMID:29927790
- Chrna5 (cholinergic receptor nicotinic alpha 5 subunit): IEP PMID:15652389
- Nts (neurotensin): IEP PMID:8866516
- Htr7 (5-hydroxytryptamine receptor 7): IEP PMID:21693130
- Gh1 (growth hormone 1): treatment, ISO PMID:21945950
- Ngfr (nerve growth factor receptor): IEP PMID:22302815 | treatment, IDA PMID:22669154
- Irf5 (interferon regulatory factor 5): IEP PMID:29927790
- Hspa5 (heat shock protein family A (Hsp70) member 5): IEP PMID:21940431
- Ptgs1 (prostaglandin-endoperoxide synthase 1): disease progression, IEP PMID:14576556
- Dag1 (dystroglycan 1): IEP PMID:16254495
- Plau (plasminogen activator, urokinase): IEP PMID:22300381
- Mir96 (microRNA 96): IEP PMID:19699278
- Mmp3 (matrix metallopeptidase 3): IEP PMID:17027671
- Ptgs2 (prostaglandin-endoperoxide synthase 2): IEP PMID:14871450; ISO PMID:14871450
- Bdnf (brain-derived neurotrophic factor): IEP PMID:11425916; IMP PMID:32822705; ISO PMID:23466809
- Ager (advanced glycosylation end product-specific receptor): ISO from CTD PMID:25014009

Disease: Peripheral Nerve Injuries
Injuries to the PERIPHERAL NERVES.
Identifier: DOID:9001240
Synonyms: Peripheral Nerve Injury
Parent terms: is a peripheral nervous system disease; is a Nerve Injuries; is a Nervous System Trauma
